Quinoline-8-sulfonamide
Homo sapiens, Probes & Drugs

Targets (5):
- CA9 (carbonic anhydrase 9): biochemical pActivity 7.5
- RORC (RAR related orphan receptor C): biochemical pActivity 5.5
- CA2 (carbonic anhydrase 2): biochemical pActivity 6.9
- CA4 (carbonic anhydrase 4): biochemical pActivity 6.38
- CA1 (carbonic anhydrase 1): biochemical pActivity 4.68
